Organism: Arabidopsis thaliana
Source: Gene Ontology annotations
Aspect: biological process
Evidence codes: IBA biological aspect of ancestor; IDA direct assay; IEA electronic annotation; IGI genetic interaction; IMP mutant phenotype; TAS traceable author statement

Genes annotated directly (13):
- AT1G56190 (Phosphoglycerate kinase family protein): acts upstream of or within, IGI with PGK1 PMID:30834637 | involved in, IEA
- DGD1 (UDP-Glycosyltransferase superfamily protein): acts upstream of or within, IDA PMID:10381884 | involved in, IBA
- DGD2 (digalactosyl diacylglycerol deficient 2): acts upstream of or within, IDA PMID:11696551 | involved in, IBA
- DGS1 (dgd1 suppressor 1): acts upstream of or within, IMP PMID:18208519
- LPLAT1 (MBOAT (membrane bound O-acyl transferase) family protein): acts upstream of or within, IGI with LPLAT1, LPLAT2, PAH1, PAH2 PMID:25268378
- LPLAT2 (MBOAT (membrane bound O-acyl transferase) family protein): acts upstream of or within, IGI with LPLAT1, PAH1, PAH2 PMID:25268378
- MGD1 (monogalactosyl diacylglycerol synthase 1): acts upstream of or within, IMP PMID:10869420 | involved in, IBA; IEA
- MGD2 (monogalactosyldiacylglycerol synthase 2): acts upstream of or within, TAS PMID:11553816 | involved in, IBA; IEA
- MGDC (monogalactosyldiacylglycerol synthase type C): acts upstream of or within, TAS PMID:11553816 | involved in, IBA; IEA
- PAH1 (Lipin family protein): acts upstream of or within, IGI with LPLAT1, LPLAT2, PAH2 PMID:25268378
- PAH2 (phosphatidic acid phosphohydrolase 2): acts upstream of or within, IGI with LPLAT1, LPLAT2, PAH1 PMID:25268378
- PGK1 (phosphoglycerate kinase 1): acts upstream of or within, IGI with AT1G56190 PMID:30834637 | involved in, IEA
- PLDP2 (phospholipase D P2): acts upstream of or within, IMP PMID:16617110

GO term: galactolipid biosynthetic process
The chemical reactions and pathways resulting in the formation of galactolipids, any glycolipid containing one of more residues of galactose and/or N-acetylgalactosamine.
Identifier: GO:0019375
Synonyms: galactolipid anabolism; galactolipid biosynthesis; galactolipid formation; galactolipid synthesis
Parent terms: is a glycolipid biosynthetic process; is a galactolipid metabolic process
